GO term: negative cofactor 2 complex
Species: Rattus norvegicus
Database: Gene Ontology annotations
Description: A heterodimeric protein complex that can stably associate with TATA-binding protein on promoters, thereby preventing the assembly of transcription factors TFIIA and TFIIB and leading to repression of RNA polymerase II transcription. The two subunits, NC2alpha (Drap1) and NC2beta (Dr1), dimerize through histone fold domains of the H2A/H2B type present in the amino termini.
Identifier: GO:0017054
Parent terms: is a RNA polymerase II transcription repressor complex
Aspect: cellular component
Evidence codes: IBA biological aspect of ancestor; IEA electronic annotation; ISO sequence orthology

Genes annotated directly (2):
- Dr1 (down-regulator of transcription 1): part of, IEA; IBA; ISO
- Drap1 (Dr1 associated protein 1): part of, IBA; IEA; ISO
